GO term: lysosome
Species: Xenopus tropicalis
Database: Gene Ontology annotations
Description: A small lytic vacuole that has cell cycle-independent morphology found in most animal cells and that contains a variety of hydrolases, most of which have their maximal activities in the pH range 5-6. The contained enzymes display latency if properly isolated. About 40 different lysosomal hydrolases are known and lysosomes have a great variety of morphologies and functions.
Identifier: GO:0005764
Parent terms: is a lytic vacuole
Child terms with annotated genes: lysosomal membrane (156); secondary lysosome (2); endolysosome (3); lysosomal lumen (10); cytolytic granule (3)
Aspect: cellular component
Evidence codes: IBA biological aspect of ancestor; IEA electronic annotation; ISS sequence or structural similarity

Genes annotated directly (5):
- mapkap1 (MAPK associated protein 1): is active in, ISS
- wdr45b (WD repeat domain 45B): located in, ISS; IEA
- lamtor5 (late endosomal/lysosomal adaptor, MAPK and MTOR activator 5): located in, ISS; IEA | is active in, IBA
- lamtor4 (late endosomal/lysosomal adaptor, MAPK and MTOR activator 4): located in, ISS; IEA | is active in, IBA
- elapor1 (endosome-lysosome associated apoptosis and autophagy regulator 1): colocalizes with, IBA

Genes annotated directly: located in, IEA | is active in, IBA (21):
- cln3 (ceroid-lipofuscinosis, neuronal 3)
- ctsd (cathepsin D)
- dram1 (DNA damage regulated autophagy modulator 1)
- fuca1 (alpha-L-fucosidase 1)
- galc (galactosylceramidase)
- gns (glucosamine (N-acetyl)-6-sulfatase)
- hexb (hexosaminidase B (beta polypeptide))
- ids (iduronate 2-sulfatase)
- ifi30 (interferon, gamma-inducible protein 30)
- LOC101733630 (cathepsin D)
- LOC101735147 (cathepsin D)
- LOC116410386 (cathepsin D-like)
- LOC613063 (cathepsin D-like)
- plekhf1 (pleckstrin homology and FYVE domain containing 1)
- ppt1 (palmitoyl-protein thioesterase 1)
- ppt2 (palmitoyl-protein thioesterase 2)
- prcp (prolylcarboxypeptidase)
- rraga (Ras-related GTP binding A)
- rragc (Ras related GTP binding C)
- rragd (Ras related GTP binding D)
- smpd1 (sphingomyelin phosphodiesterase 1)

Genes annotated directly: located in, IEA (64):
gla, rab7b, ank2, lamp2, arsa.2, arsg, rnf152, bace1, naga, glb1l, chid1, asah1, mcrs1, arsa, meak7, rb1cc1, znrf2, LOC100485343, slc48a1, klhl22, cpq, wwox, sftpb, arsk, tpp1,
MGC75872, rptor, gusb, LOC116409784, znrf1, pip4k2a, cln5, naaa, scarb2, manba, lamp3, snx16, cd68, pcyox1, LOC105946938, arrdc3, uvrag, nprl3, galns, hyal1, lamp1, kcmf1, wdr48, pcsk9, pde1c,
asic5, rasef, has2, nbr1, sqstm1, ank3, LOC100494478, vps41, ada, ctbs, psap, dnase2, lgmn, vma22

Genes annotated directly: located in, ISS (4):
- cxcr4 (C-X-C motif chemokine receptor 4)
- lamtor1 (late endosomal/lysosomal adaptor, MAPK and MTOR activator 1)
- marchf3 (membrane associated ring-CH-type finger 3)
- tmem97 (transmembrane protein 97)

Genes annotated directly: is active in, IBA (61):
- acp2 (acid phosphatase 2, lysosomal)
- ap5m1 (adaptor related protein complex 5 subunit mu 1)
- LOC100498084 (cathepsin S)
- tinagl1 (tubulointerstitial nephritis antigen-like 1)
- ctsk.4 (cathespin K gene 4)
- rab7a (RAB7A, member RAS oncogene family)
- lyst (lysosomal trafficking regulator)
- epdr1 (ependymin related 1)
- man2b1 (mannosidase, alpha, class 2B, member 1)
- napsa (napsin A aspartic peptidase)
- rab9b (RAB9B, member RAS oncogene family)
- LOC105948322
- sidt2 (SID1 transmembrane family member 2)
- ctsz (cathepsin Z)
- LOC105945585 (cathepsin S)
- mfsd1 (major facilitator superfamily domain containing 1)
- marchf1 (membrane associated ring-CH-type finger 1)
- LOC105947118
- ctsl (cathepsin L)
- XB986811 (cathepsin K gene 3)
- ctss (cathepsin S)
- marchf8 (membrane associated ring-CH-type finger 8)
- unc93b1 (unc-93 homolog B1, TLR signaling regulator)
- glmp (glycosylated lysosomal membrane protein)
- ctsh (cathepsin H)
- tmem59 (transmembrane protein 59)
- ctss.2 (cathepsin S gene 2)
- neu3.3 (neuraminidase 3 (membrane sialidase) gene 3)
- man2b2 (mannosidase, alpha, class 2B, member 2)
- sidt1 (SID1 transmembrane family member 1)
- LOC101733915 (DNA damage-regulated autophagy modulator protein 1)
- ctsf (cathepsin F)
- ap5s1 (adaptor related protein complex 5 subunit sigma 1)
- LOC116406764 (cathepsin L1-like)
- rab38 (RAB38, member RAS oncogene family)
- acp3 (acid phosphatase 3)
- pla2g15 (phospholipase A2 group XV)
- LOC100489390 (DNA damage-regulated autophagy modulator protein 1)
- acp4 (acid phosphatase 4)
- neu3.2 (neuraminidase 3 (membrane sialidase) gene 2)
- LOC100496172 (ervatamin-C)
- ctsb (cathepsin B)
- rab32 (RAB32, member RAS oncogene family)
- acacb (acetyl-CoA carboxylase beta)
- ctsc (cathepsin C)
- neu1 (neuraminidase 1 (lysosomal sialidase))
- sgsh (N-sulfoglucosamine sulfohydrolase)
- cst7 (cystatin F)
- LOC100124852 (uncharacterized LOC100124852)
- neu3 (sialidase 3 (membrane sialidase) gene 1)
- slc17a5 (solute carrier family 17 member 5)
- fuca2 (alpha-L-fucosidase 2)
- neu4 (neuraminidase 4 (sialidase))
- LOC116406662 (cathepsin S-like)
- rab9a (RAB9A, member RAS oncogene family)
- LOC108648138 (DNA damage-regulated autophagy modulator protein 1)
- chrna2 (cholinergic receptor, nicotinic alpha 2)
- LOC100492634
- ctsw (cathepsin W)
- prss16 (serine protease 16)
- ctsk (cathepsin K)

Further genes annotated to more specific terms (135):
- abca2 (ATP binding cassette subfamily A member 2)
- abcb6 (ATP binding cassette subfamily B member 6 (LAN blood group))
- abcb9 (ATP binding cassette subfamily B member 9)
- abhd6 (abhydrolase domain containing 6)
- arl10b (ADP-ribosylation factor-like 10B)
- arl8a (ARF like GTPase 8A)
- arl8b (ARF like GTPase 8B)
- atp13a2 (ATPase cation transporting 13A2)
- atp6ap2 (ATPase, H+ transporting, lysosomal accessory protein 2)
- bloc1s1 (biogenesis of lysosomal organelles complex 1 subunit 1)
- bloc1s2 (biogenesis of lysosomal organelles complex-1, subunit 2)
- borcs5 (BLOC-1 related complex subunit 5)
- borcs7 (BLOC-1 related complex subunit 7)
- borcs8 (BLOC-1 related complex subunit 8)
- bri3 (brain protein I3)
- cd63 (CD63 molecule)
- cdip1 (cell death-inducing p53 target 1)
- clcn3 (chloride channel, voltage-sensitive 3)
- clcn4 (chloride channel, voltage-sensitive 4)
- clcn5 (chloride channel, voltage-sensitive 5)
- clcn6 (chloride channel, voltage-sensitive 6)
- clcn7 (chloride channel, voltage-sensitive 7)
- ctns (cystinosin, lysosomal cystine transporter)
- faslg (Fas ligand)
- flcn (folliculin)
- fnip1 (folliculin interacting protein 1)
- fnip2 (folliculin interacting protein 2)
- gaa (alpha glucosidase)
- gpr137b (G protein-coupled receptor 137B)
- gpr137c (G protein-coupled receptor 137C)
- gpr143 (G protein-coupled receptor 143)
- hps4 (HPS4, biogenesis of lysosomal organelles complex 3 subunit 2)
- hps6 (HPS6, biogenesis of lysosomal organelles complex 2 subunit 3)
- kcnk6 (potassium channel, two pore domain subfamily K, member 6)
- kics2 (chromosome 12 open reading frame 66KICSTOR subunit 2)
- kxd1 (KxDL motif containing 1)
- lamp5 (lysosomal associated membrane protein family member 5)
- lamtor2 (late endosomal/lysosomal adaptor, MAPK and MTOR activator 2)
- lamtor3l (late endosomal/lysosomal adaptor, MAPK and MTOR activator 3 like)
- laptm4a (lysosomal-associated protein transmembrane 4 alpha)
- laptm4b (lysosomal protein transmembrane 4 beta)
- litaf (lipopolysaccharide-induced TNF factor)
- litafd (LITAF domain containing)
- lmbrd1 (LMBR1 domain containing 1)
- LOC100498592 (lipopolysaccharide-induced tumor necrosis factor-alpha factor homolog)
- LOC101730868 (lipopolysaccharide-induced tumor necrosis factor-alpha factor homolog)
- LOC105948244
- LOC108645255 (tyrosine-protein phosphatase non-receptor type substrate 1)
- lrrc8a (leucine rich repeat containing 8 VRAC subunit A)
- lrrc8c (leucine rich repeat containing 8 VRAC subunit C)
- lrrc8d (leucine rich repeat containing 8 VRAC subunit D)
- lrrc8e (leucine rich repeat containing 8 VRAC subunit E)
- m6pr (mannose-6-phosphate receptor (cation dependent))
- marchf2 (membrane associated ring-CH-type finger 2)
- mcoln1 (mucolipin TRP cation channel 1)
- mcoln3 (mucolipin TRP cation channel 3)
- mfsd8 (major facilitator superfamily domain containing 8)
- MGC69309 (MGC69309 protein)
- mhc2-daa (major histocompatibility complex, class II, DA alpha)
- mhc2-dab (major histocompatibility complex, class II, DA beta)
- mhc2-dcb (major histocompatibility complex, class II, DC beta)
- mhc2-dma (major histocompatibility complex, class II, DM alpha)
- mios (missing oocyte, meiosis regulator, homolog)
- mlst8 (MTOR associated protein, LST8 homolog)
- mreg (melanoregulin)
- mtor (mechanistic target of rapamycin kinase)
- nsg1 (neuronal vesicle trafficking associated 1)
- p2rx4 (purinergic receptor P2X, ligand gated ion channel, 4)
- pdgfrb (platelet-derived growth factor receptor, beta polypeptide)
- pip4p1 (phosphatidylinositol-4,5-bisphosphate 4-phosphatase 1)
- pip4p2 (phosphatidylinositol-4,5-bisphosphate 4-phosphatase 2)
- pld3 (phospholipase D family member 3)
- plekhm1 (pleckstrin homology and RUN domain containing M1)
- plekhm2 (pleckstrin homology and RUN domain containing M2)
- rab12 (RAB12, member RAS oncogene family)
- rab30 (RAB30, member RAS oncogene family)
- rab39b (RAB39B, member RAS oncogene family)
- rheb (Ras homolog, mTORC1 binding)
- rnaset2 (ribonuclease T2)
- rnf13 (ring finger protein 13)
- rnf167 (ring finger protein 167)
- rnf19b (ring finger protein 19B)
- sar1a (secretion associated, Ras related GTPase 1A)
- sar1b (secretion associated, Ras related GTPase 1B)
- sec13 (SEC13 homolog, nuclear pore and COPII coat complex component)
- seh1l (SEH1 like nucleoporin)
- slc11a1 (solute carrier family 11 member 1)
- slc11a2 (solute carrier family 11 member 2)
- slc12a9 (solute carrier family 12, member 9)
- slc15a4 (solute carrier family 15 member 4)
- slc17a9 (solute carrier family 17 member 9)
- slc2a6 (solute carrier family 2 (facilitated glucose transporter), member 6)
- slc30a2 (solute carrier family 30 member 2)
- slc30a3 (solute carrier family 30 (zinc transporter), member 3)
- slc30a4 (solute carrier family 30 (zinc transporter), member 4)
- slc37a3 (solute carrier family 37 member 3)
- slc38a7 (solute carrier family 38 member 7)
- slc38a9 (solute carrier family 38 member 9)
- slc39a14 (solute carrier family 39 (zinc transporter), member 14)
- slc46a3 (solute carrier family 46 member 3)
- slc49a4 (solute carrier family 49 member 4)
- slc66a1 (solute carrier family 66 member 1)
- slc66a1l (solute carrier family 66 member 1 like)
- sort1 (sortilin 1)
- spag9 (sperm associated antigen 9)
- spns1 (spinster homolog 1)
- sppl2a (signal peptide peptidase like 2A)
- sppl2b (signal peptide peptidase like 2B)
- syt7 (synaptotagmin 7)
- tab2 (TGF-beta activated kinase 1 (MAP3K7) binding protein 2)
- tbc1d7 (TBC1 domain family member 7)
- tecpr1 (tectonin beta-propeller repeat containing 1)
- tial1 (TIA1 cytotoxic granule-associated RNA binding protein-like 1)
- tm6sf1 (transmembrane 6 superfamily member 1)
- tmem106b (transmembrane protein 106B)
- tmem192 (transmembrane protein 192)
- tmem44 (transmembrane protein 44)
- tmem45b (transmembrane protein 45B)
- tmem79 (transmembrane protein 79)
- tmem9b (TMEM9 domain family member B)
- tpcn1 (two pore segment channel 1)
- tpcn2 (two pore segment channel 2)
- trim23 (tripartite motif containing 23)
- tsc2 (TSC complex subunit 2)
- tspan1 (tetraspanin 1)
- vamp7 (vesicle associated membrane protein 7)
- vopp1 (VOPP1, WBP1/VOPP1 family member)
- vps11 (VPS11, CORVET/HOPS core subunit)
- vps16 (VPS16, CORVET/HOPS core subunit)
- vps18 (VPS18, CORVET/HOPS core subunit)
- vps33a (VPS33A, CORVET/HOPS core subunit)
- vps33b (vacuolar protein sorting 33 homolog B)
- vps39 (VPS39 HOPS complex subunit)
- wdr24 (WD repeat domain 24)
- XB5947741 (novel protein similar to pqlc2)
